Organism: Saccharomyces cerevisiae S288C
Source: Gene Ontology annotations
Aspect: cellular component
Evidence codes: IEA electronic annotation

Genes annotated directly: part of, IEA (5):
- SRP21
- SEC65
- SRP14
- SRP54
- SRP72

Further genes annotated to more specific terms (2):
- SCR1 (ncRNA)
- SRP68

GO term: signal recognition particle
A complex of protein and RNA which facilitates translocation of proteins across membranes.
Identifier: GO:0048500
Parent terms: is a ribonucleoprotein complex; part of cytoplasm
Child terms with annotated genes: signal recognition particle, endoplasmic reticulum targeting (7)
